GO term: pyruvate dehydrogenase complex
Species: Xenopus tropicalis
Database: Gene Ontology annotations
Description: A multi-enzyme complex that catalyzes the oxidative decarboxylation of pyruvate to form acetyl-CoA. The complex comprises multiple copies of three enzymes referred to as E1, E2 and E3: pyruvate dehydrogenase (E1, which may be a homodimer or a heterotetramer of two alpha and two beta subunits, depending on species), dihydrolipoamide S-acetyltransferase (E2), and dihydrolipoamide dehydrogenase (E3). Additional proteins may also be present.
Identifier: GO:0045254
Synonyms: pyruvate dehydrogenase complex (lipoamide)
Parent terms: is a alpha-ketoacid dehydrogenase complex; is a acetyltransferase complex
Aspect: cellular component
Evidence codes: IBA biological aspect of ancestor; IEA electronic annotation

Genes annotated directly (5):
- dlat (dihydrolipoamide S-acetyltransferase): part of, IEA; IBA
- dld (dihydrolipoamide dehydrogenase): part of, IEA
- pdha1 (pyruvate dehydrogenase E1 alpha 1 subunit): part of, IBA
- pdhb (pyruvate dehydrogenase E1 beta subunit): part of, IEA; IBA
- pdhx (pyruvate dehydrogenase complex component X): part of, IEA; IBA
